Relations of Homo sapiens ELOVL1 in curated interaction databases, through Pathway Commons

ELOVL1 interacts with ANP32A (BioGRID) [PMID 35271311]; APEX1 (BioGRID) [PMID 28986522]; ATP2A3 (BioGRID) [PMID 33961781]; CANX (BioGRID) [PMID 35271311]; CDC42 (BioGRID) [PMID 31871319]; CERS2 (BioGRID) [PMID 20937905]; CLPP (BioGRID) [PMID 32628020]; DCTN2 (BioGRID) [PMID 35271311]; DHFR (BioGRID) [PMID 35271311]; ESR1 (IntAct/BioGRID) [PMID 31527615]; GLP1R (BioGRID) [PMID 23864651]; H2AC21 (BioGRID) [PMID 33961781]; H3-7 (BioGRID) [PMID 33961781]; H4C1 (BioGRID) [PMID 30804502]; H4C11 (BioGRID) [PMID 30804502]; H4C12 (BioGRID) [PMID 30804502]; H4C13 (BioGRID) [PMID 30804502]; H4C14 (BioGRID) [PMID 30804502]; H4C15 (BioGRID) [PMID 30804502]; H4C16 (BioGRID) [PMID 30804502]; H4C2 (BioGRID) [PMID 30804502]; H4C3 (BioGRID) [PMID 30804502]; H4C4 (BioGRID) [PMID 30804502]; H4C5 (BioGRID) [PMID 30804502]; H4C6 (BioGRID) [PMID 30804502].
ELOVL1 interacts with H4C8 (BioGRID) [PMID 30804502]; H4C9 (BioGRID) [PMID 30804502]; HPRT1 (BioGRID) [PMID 35271311]; HSD17B12 (BioGRID) [PMID 20937905]; HSPA5 (BioGRID) [PMID 36042349]; HTR1B (BioGRID) [PMID 33961781]; LDHA (BioGRID) [PMID 35271311]; MAX (BIND) [PMID 12808131]; MOV10 (BioGRID) [PMID 22658674]; MYC (BIND) [PMID 12808131]; NXF1 (BioGRID) [PMID 22658674]; ONECUT1 (BIND) [PMID 14988562]; PLEKHA4 (BioGRID) [PMID 31091453]; POMK (IntAct/BioGRID) [PMID 32707033]; PSMD10 (IntAct/BioGRID) [PMID 17353931]; RAB11B (BioGRID) [PMID 35271311]; RAB5A (BioGRID) [PMID 33961781]; RAC2 (BioGRID) [PMID 31871319]; RAC3 (BioGRID) [PMID 31871319]; RAE1 (BioGRID) [PMID 35271311]; RIGI (BioGRID) [PMID 32513696]; RNF4 (BioGRID) [PMID 29180619]; SLC1A1 (BioGRID) [PMID 33961781]; SOX2 (BioGRID) [PMID 34732716]; TAGLN2 (BioGRID) [PMID 35271311].
ELOVL1 interacts with TCTN3 (IntAct/BioGRID) [PMID 26638075]; TECR (BioGRID) [PMID 20937905]; TP53 (BioGRID) [PMID 32807901]; TRIM67 (BioGRID) [PMID 36215168]; TWF2 (IntAct/BioGRID) [PMID 17353931]; UBE3B (BioGRID) [PMID 35271311]; VDAC1 (BioGRID) [PMID 35271311]; VIPR2 (BioGRID) [PMID 33961781]; YME1L1 (IntAct/BioGRID) [PMID 31617661]; ZC3HC1 (BioGRID) [PMID 33961781]; ZRANB1 (BioGRID) [PMID 35944360].